ZNF169 (zinc finger protein 169)
Homo sapiens, ChEA3 tissue library, skin

Content: genes co-expressed with the factor in samples of this tissue

Co-expressed genes (300):
FCAR, FRRS1L, ADGRD2, HAMP, TCF23, TSLIG3C, SCIMP, CTRC, YWHAQP5, CEACAM22P, NPFFR1, C5AR2, ABHD1, AC110926.4, MORN3, ZNF556, SPIB, ATP1A4, PSPN, PTGES3L, IZUMO2, ZNF382, HCAR1, NLRP12, BCL2L15,
RP11-307A17.2, ZNF713, AC016712.1, CA5A, CTCFL, MRPS17P1, MEFV, SLC26A8, SAG, ACBD7, NIBAN3, RP11-586D19.1, ZNF793, AP006285.1, AP006285.2, TMEM213, CYP1A2, TRIM73, PDE4C, RP11-169L17.3, ZNF785, ASB18, FAM227A, CTD-2521M24.4, C2orf92,
CATSPERG, ZBTB8B, TPTE2P2, F2RL3, PDZD7, RP11-286N22.8, AP4S1, ZNF774, ZNF383, A1BG, TERB1, PLEKHD1, KIF6, RP5-1000K24.2, PPP5D1P, VENTXP4, ZNF674, RP11-124D2.7, TMEM266, SLC28A2, NCMAP, CFAP97D1, SULT2A1, NUGGC, IYD,
PTCHD1, RP11-44F14.1, PDCD6IPP2, KLB, CTC-281F24.3, KIR3DX1, OR51E2, DACT3, FFAR4, DIRAS2, GALR1, ZNF554, ZIM3, RP11-58E21.1, STMND1, DFFB, RASGRP3, RP11-111M22.2, ZNF665, CD300LG, RP11-270M14.1, KCNA7, GRM6, USHBP1, RP11-624J6.2,
PRR19, LINC03042, CCDC198, IL12RB1, POLN, MDS2, KCNK3, NMNAT1, CLNK, AC156455.2, SVOP, FAM153CP, TMEM145, LY9, CDC20B, RP11-77H9.1, ST18, GEMIN6, PKD1L2, MTCO1P25, SCN3B, AGXT, CHST6, ZNF843, RHBG,
MOBP, ELOCP33, SLC36A2, CYP17A1, WDR31, MTFMT, PABIR3, RP11-566K19.12, CRX, IZUMO1, AC005176.2, CATIP, CFAP92, RP1-217P22.2, RP11-153I24.5, SLC52A1, CYP3A43, ARL11, RPS6P20, MYT1L, SPACA6, OLA1P3, RP11-15G8.1, SPMIP5, HMGB1P39,
C2orf81, DGKB, GYG2P1, C1orf167, LILRA6, RP11-44D5.1, KCNG4, SLC11A1, CTB-134H23.3, BNIP3P28, AC073065.3, GTF2IRD2, TMEM78, RP11-809N15.3, ACTG1P9, GPR82, LRTOMT, RP11-339B9.1, ABCC6, HINFP, WDR97, LILRA2, WNT9B, SSTR2, CASP16P,
RP11-229P13.2, COL28A1, LGSN, EYS, BCAS4, LRRD1, BEND2, LRRC74B, RBM22P2, AC009967.3, AC111200.2, EXD1, RP11-2I17.1, LILRB1, C8orf34, SFXN2, MCF2L2, CHRNA7, RHEX, HMGB1P8, ZNF321P, RPLP0P2, VSIG1, SYT5, MSANTD1,
FBXL18, SLC13A5, MYCBPAP, PLA2G2C, CFAP74, CCDC62, DAND5, P2RX5-TAX1BP3, ZNF716, SMIM31, FRMPD3, AC074019.2, SLC14A2, TLCD3B, MKRN9P, ANKRD62, RP11-551L14.4, GOLGA6L22, TLR10, AGBL4, CIBAR1P2, FCRL2, MPLKIP, PNLIPRP1, SLC47A1,
ONECUT3, FAM186A, PRR27, RP11-346I3.2, FBXO24, ABCB9, ADAM29, GLIPR1L2, RP11-153M7.3, CACNG8, CCDC27, ACOXL, RP11-583F2.1, FAM221A, ZNF660, ATP6V0D2, TVP23C, CAPS, WFDC8, CABP4, TMEM105, SLC27A5, ZNF19, LPO, STRC,
CCDC144CP, ZNF557, RP11-1016B18.1, CH17-472G23.2, SIDT1, CATSPERB, HYPK, MAPT, ZNF385C, TTC16, SRARP, TMPRSS11BNL, PYHIN1, RP11-1348G14.1, CDH7, CRYBB2P1, SPIRE2, ZNF619, CMB9-22P13.1, PDE6A, MTND4P30, LRRC36, AL353898.1, OLA1P2, KCTD19,
AC063976.7, PRAM1, SLC35E3, LRRC57, ZKSCAN3, DHODH, HRH4, SLAMF6, SCAND2P, NR5A2, DRC8, TMEM236, HAP1, DRAXIN, RPL29P25, BCL2L14, ZNF829, TMEM116, CREG2, NMUR1, IAPP, OPRD1, AC105339.1, TMC2, ZNF599
